Organism: Homo sapiens
Source: Harmonizome dataset GO Molecular Function Annotations 2025
Set type: molecular function
Association: gene-molecular function associations from curated gene annotations
Measurement: association by literature curation

Genes (10):
APP HMGB1 HMGB2 S100A12 S100A13 S100A4 S100A7 S100A8 S100A9 S100B

Gene list: RAGE receptor binding
Interacting selectively and non-covalently with the RAGE receptor, the receptor for advanced glycation end-products. (Gene Ontology, GO_0050786)
Link: http://amigo.geneontology.org/amigo/term/GO:0050786
